# positive regulation of natural killer cell mediated immunity

Organism: Rattus norvegicus
Source: Gene Ontology annotations
Aspect: biological process
Evidence codes: IBA biological aspect of ancestor; IEA electronic annotation; IMP mutant phenotype; ISO sequence orthology; ISS sequence or structural similarity

Any process that activates or increases the frequency, rate, or extent of natural killer cell mediated immunity.

Genes annotated directly (4):
- Cd160 (CD160 molecule): involved in, IEA
- Dpp4 (dipeptidylpeptidase 4): involved in, IMP PMID:19327106
- Rasgrp4 (RAS guanyl releasing protein 4): involved in, ISS; IBA; ISO
- RT1-A2 (RT1 class Ia, locus A2): involved in, ISO

Further genes annotated to more specific terms (39):
Cd226, Il21, Stat5b, Ly49s3, Pvr, RT1-CE5, LOC120098769, Klrh1, Clnk, Gimap5, Cadm1, Il18rap, RT1-M3-1, Pik3c3, Klri1, Klre1, Lag3, Raet1l, Stat5a, Vav1, Bid, Nectin2, Raet1d, Crtam, Klrd1,
Sh2d1b2, Sh2d1a, Ap1g1, Klri2, Il12a, Raet1ll1, Ncr3, Klrc1, Slamf6, Lamp1, Klrk1, Il12b, Klrc2, Rasgrp1

Identifier: GO:0002717
Synonyms: positive regulation of NK cell mediated immunity; up regulation of natural killer cell mediated immunity; up-regulation of natural killer cell mediated immunity; upregulation of natural killer cell mediated immunity
Parent terms: is a positive regulation of lymphocyte mediated immunity; is a regulation of natural killer cell mediated immunity; is a positive regulation of innate immune response
Regulates: positively regulates natural killer cell mediated immunity
Child terms with annotated genes: positive regulation of natural killer cell cytokine production (8); positive regulation of natural killer cell mediated immune response to tumor cell (11); positive regulation of natural killer cell mediated cytotoxicity (39)
